# HeadandNeck_Thurlow10_42genes

Organism: Homo sapiens
Source: GeneSigDB
Tissue: Head and Neck Cancer
Study organism: Human
Platform: Agilent_Human1_cDNA
Source paper: PMID 20458058, TableS3b1

Supplementary Table 3

Genes (40):
BLK, BMP2, BMPR1B, CCL3L1, CCL5, CCL7, CCL8, CHI3L2, CSF2, CSTB, CXCL1, CXCL10, CXCL2, CXCL5, CXCL6, CXCL8, FLT1, FMO3, HMGCR, IL11, IL12RB2, IL20, IL24, IL6, INHBA,
KLHL2, MAP3K1, MAPK13, MET, PDGFC, PDXK, PHEX, PPBP, PSMD6, TCF3, TGFB2, TNFRSF10B, TNFRSF12A, USH1C, VEGFC
